Compound: GLYCYRRHETINIC ACID
Species: Homo sapiens
Database: DGIdb

Targets (6):
- BGLAP (bone gamma-carboxyglutamate protein): NCI
- HSD11B1 (hydroxysteroid 11-beta dehydrogenase 1): inhibitor; GuideToPharmacology
- HSD11B2 (hydroxysteroid 11-beta dehydrogenase 2): inhibitor; GuideToPharmacology
- MYOD1 (myogenic differentiation 1): NCI
- SERPINE1 (serpin family E member 1): NCI
- TAC1 (tachykinin precursor 1): NCI
